TRA1 (Saccharomyces cerevisiae): relations recorded in curated interaction databases

TRA1 interacts with ADA2 (IntAct/BioGRID) [PMID 9756893, 12186975, 12446794, 14718168, 15506919, 15657442 and 10 more]; CCA1 (IntAct) [PMID 16554755]; CCR4 (BioGRID) [PMID 29158339]; CCT2 (IntAct) [PMID 19536198]; CHD1 (IntAct/BioGRID) [PMID 15647753, 16429126]; EAF1 (IntAct/BioGRID) [PMID 16429126, 16554755, 18212047, 18212056, 20489023, 21149579 and 2 more]; FKH2 (BioGRID) [PMID 22308403]; HAP2 (IntAct) [PMID 21179020]; HSF1 (IntAct/BioGRID) [PMID 20489023]; ICE2 (IntAct) [PMID 16429126]; INO80 (IntAct) [PMID 16554755]; MED1 (IntAct/BioGRID) [PMID 16429126]; MED4 (IntAct) [PMID 16429126]; MED6 (IntAct) [PMID 16429126]; MSL1 (BioGRID) [PMID 9207794]; MTC1 (IntAct) [PMID 16429126]; RPL35A (IntAct) [PMID 16429126]; RPS17A (IntAct) [PMID 16429126]; RRP8 (IntAct) [PMID 16429126]; SAP30 (IntAct) [PMID 16429126]; SGF29 (IntAct/BioGRID) [PMID 15506919, 16429126, 20489023, 21734642, 24307402, 25441028]; SSA1 (IntAct) [PMID 19536198]; SSA2 (IntAct) [PMID 19536198]; SWI5 (IntAct/BioGRID) [PMID 11805837]; SYS1 (IntAct) [PMID 16429126].
TRA1 interacts with TAF1 (IntAct) [PMID 16429126]; TAF10 (IntAct/BioGRID) [PMID 12052880, 12446794, 15506919, 16429126, 20489023, 25441028]; TAF11 (IntAct) [PMID 16429126]; TAF12 (IntAct/BioGRID) [PMID 12052880, 12297514, 12446794, 15506919, 15831453, 16429126 and 6 more]; TAF3 (IntAct) [PMID 16429126]; TAF4 (IntAct) [PMID 16429126]; TAF5 (IntAct/BioGRID) [PMID 12052880, 12446794, 15506919, 16429126, 20489023, 21734642 and 1 more]; TAF6 (IntAct/BioGRID) [PMID 12052880, 12446794, 14718168, 15506919, 16429126, 20489023 and 2 more]; TAF7 (IntAct/BioGRID) [PMID 12052880, 16429126]; TAF9 (IntAct/BioGRID) [PMID 9885573, 12052880, 12446794, 15506919, 15831453, 16429126 and 3 more]; TOM1 (BioGRID) [PMID 27552055]; TOP1 (IntAct) [PMID 16429126]; VPS72 (IntAct) [PMID 16554755]; YAP1 (IntAct/BioGRID) [PMID 16429126].
TRA1 is in a complex with ADA2 (IntAct) [PMID 10422263, 12186975, 14681455, 14718168, 15260971, 15647753 and 1 more]; CHD1 (IntAct) [PMID 10422263, 12186975, 14681455, 14718168, 15260971, 15647753 and 1 more]; EAF1 (IntAct) [PMID 14681455, 15196461, 21984211, 24843044]; SGF29 (IntAct) [PMID 10422263, 12186975, 14681455, 14718168, 15260971, 15647753]; TAF10 (IntAct) [PMID 10422263, 12186975, 14681455, 14718168, 15260971, 15647753 and 1 more]; TAF12 (IntAct) [PMID 10422263, 12186975, 14681455, 14718168, 15260971, 15647753 and 1 more]; TAF5 (IntAct) [PMID 10422263, 12186975, 14681455, 14718168, 15260971, 15647753 and 1 more]; TAF6 (IntAct) [PMID 10422263, 12186975, 14681455, 14718168, 15260971, 15647753 and 1 more]; TAF9 (IntAct) [PMID 10422263, 12186975, 14681455, 14718168, 15260971, 15647753 and 1 more].